microRNA set: basement membrane organization (GO:0071711)
Species: Mus musculus
Database: miEAA, GO Annotations indirect mature

microRNAs (43):
mmu-miR-425-5p mmu-miR-503-5p mmu-miR-466h-5p mmu-miR-3057-5p mmu-miR-466j mmu-miR-203-3p mmu-let-7b-5p mmu-miR-324-3p mmu-miR-190a-5p mmu-miR-29a-3p mmu-miR-19b-3p mmu-miR-335-3p mmu-miR-669m-3p mmu-miR-9-5p mmu-miR-34b-5p mmu-miR-467f mmu-miR-26a-5p mmu-miR-1b-3p mmu-miR-15a-5p mmu-miR-29b-3p mmu-miR-24-3p mmu-miR-181a-5p mmu-miR-669b-5p mmu-miR-297a-5p mmu-miR-466m-5p
mmu-miR-466f-3p mmu-miR-1843b-5p mmu-miR-29c-3p mmu-miR-223-3p mmu-miR-669m-5p mmu-miR-541-5p mmu-miR-124-3p mmu-miR-340-5p mmu-miR-5101 mmu-miR-301b-3p mmu-miR-17-5p mmu-miR-466n-5p mmu-let-7e-5p mmu-miR-30e-5p mmu-miR-98-5p mmu-miR-1897-5p mmu-miR-362-5p mmu-miR-129-5p
